histone h2a monoubiquitination
Homo sapiens, Harmonizome dataset GO Biological Process Annotations 2015

The modification of histone H2A by addition of a single ubiquitin group. (Gene Ontology, GO_0035518)

Link: http://amigo.geneontology.org/amigo/term/GO:0035518
Set type: biological process

Genes (12):
- BCOR (BCL6 corepressor)
- CUL4B (cullin 4B)
- DDB1 (damage specific DNA binding protein 1)
- DDB2 (damage specific DNA binding protein 2)
- KDM2B (lysine demethylase 2B)
- PCGF1 (polycomb group ring finger 1)
- RING1 (ring finger protein 1)
- RNF168 (ring finger protein 168)
- RNF2 (ring finger protein 2)
- RYBP (RING1 and YY1 binding protein)
- SKP1 (S-phase kinase associated protein 1)
- TRIM37 (tripartite motif containing 37)
